# SCUBE1

Organism: Homo sapiens
Source: miEAA, miRTarBase mature

microRNAs (11):
hsa-miR-4420, hsa-miR-4786-3p, hsa-miR-5196-5p, hsa-miR-181b-3p, hsa-miR-4747-5p, hsa-miR-181b-2-3p, hsa-miR-3189-3p, hsa-miR-449b-3p, hsa-miR-450a-1-3p, hsa-miR-671-5p, hsa-miR-34c-3p
